atypical teratoid rhabdoid tumor
Rattus norvegicus, Rat Genome Database disease ontology annotations

A brain cancer that is usually located in the brain, but can occur anywhere in the central nervous system.

Identifier: DOID:2129
Synonyms: ATRT; atypical teratoid/rhabdoid tumour; atypical teratoid tumor; rhabdoid tumor of the CNS; rhabdoid tumour of the CNS
Parent terms: is a brain cancer; is a teratoma; is a rhabdoid cancer
Evidence codes: ISO sequence orthology; ISS sequence or structural similarity

Genes annotated directly (4):
- Gpc3 (glypican 3): ISO PMID:23530909
- Nras (NRAS proto-oncogene, GTPase): ISO from ClinVar PMID:10821536
- Smarcb1 (SWI/SNF related BAF chromatin remodeling complex subunit B1): ISO from ClinVar PMID:22797305; ISS from MouseDO
- Tert (telomerase reverse transcriptase): ISO from ClinVar PMID:23348503
